Organism: Homo sapiens
Source: Harmonizome dataset DisGeNET Gene-Disease Associations
Set type: disease
Association: gene-disease associations curated from genetic association studies
Measurement: genetic association by data aggregation from genome-wide association and other genetic association studies

Genes (31):
PIK3R1, EBI3, ERG, FCER2, PIK3CA, TNF, IL18R1, FOXP3, CD80, TRAP, ISG20, NCF1, SWAP70, UNG, CD40, PIK3CG, IL2RA, HPRT1, PIK3CD, IKBKG, MRFAP1, AICDA, CD19, IL10, BTK,
CD40LG, MRC1, PIK3CB, CD27, CHI3L1, CYBB

Gene list: Hyper-Igm Immunodeficiency Syndrome
Link: https://www.disgenet.org/browser/0/1/0/C1720956
